Organism: Homo sapiens
Source: Gene Ontology annotations
Aspect: biological process
Evidence codes: IBA biological aspect of ancestor; IEP expression pattern

Genes annotated directly (1):
- BPIFA1 (BPI fold containing family A member 1): involved in, IEP PMID:21805676; IBA

GO term: immune response in nasopharyngeal-associated lymphoid tissue
An immune response taking place in the nasopharyngeal-associated lymphoid tissue (NALT). NALT includes the tonsils and adenoids.
Identifier: GO:0002395
Synonyms: immune response in NALT
Parent terms: is a immune response in gut-associated lymphoid tissue
